male pronucleus
Homo sapiens, miEAA, miRPathDB GO Cellular component mature

microRNAs (4):
- hsa-miR-29b-3p
- hsa-miR-193b-3p
- hsa-miR-29a-3p
- hsa-miR-29c-3p
